ZNF345 (zinc finger protein 345)
Homo sapiens, ChEA3 tissue library, all tissues

Content: genes co-expressed with the factor in samples of this tissue

Co-expressed genes (300):
LRRC7, ACAP2, ZNF547, RPL13P4, KATNBL1, NEMF, NUS1, CTD-2062A1.2, CNOT8, ENPP7P10, AC090958.1, NRG4, BAZ2B, ARRDC3, RP11-317B17.4, NIPSNAP2, KCNN3, SATB2, ABI2, MCMBP, MRPL40P1, GPR22, CDC42BPA, RP11-16E23.4, BMS1P1,
RP11-643G16.4, TAFA1, SLC4A10, TEX55, ASNSD1, ALG6, NHP2P1, NAV3, POU3F2, ENTPD3, ZNF782, RPS4Y2, TAS2R4, ANKAR, SYT14, TIAM2, SIGLEC8, SOCS4, CCT6A3P, IGFL4, TP53BP1, ZDHHC4P1, ALG9, KDM5D, RP11-460E7.8,
FRRS1L, TOX3, DPY19L1P1, AKAP6, ACER1, MARK2P9, TKTL2, ZNF557, RP11-455G16.1, ATG4C, RP11-307A17.2, BBX, REEP1, FKTN, NBPF20, RP11-157K17.5, EVI5, PATE4, AC007906.1, NT5C2, KCNV1, C16orf95, PCMTD2, ZNF969P, SMIM7,
PGAP1, ASB3, FLCN, PBX1, GS1-124K5.10, FOXL2NB, HTN1, CDKL5, TBC1D32, RP13-726E6.2, HYCC1, HTN3, ZNF792, PYY2, ADGRF1, CLLU1, FXN, ADCY10P1, GCC2, GLULP4, SLC9A7P1, TMEM108, PDE6A, MBIP, RP5-1000K24.2,
DOCK8-AS1, PABPC1P11, GOLGA8H, DNAJB14, IQCK, OPRD1, CAND2, TCF23, CFL1P1, CLCC1, SCN3B, SNRPCP16, RP5-854E16.2, RP3-477M7.5, OR7D2, BP-21264C1.1, LINC02210, ZNF568, RP1-76C18.1, RP11-730A19.5, MORN3, CCDC144A, RP11-619A10.1, IZUMO2, SPMIP8,
ANKRD36, ZNF793, UBA6, HRH4, USHBP1, RP5-1063M23.3, RP11-1016B18.1, PIK3C3, METTL21EP, SLC14A2, RP11-802O23.4, AC023491.2, ZNF562, KDM2B, CEACAM22P, TRIM73, TRAPPC8, KAT6B, YWHAQP5, TMEM213, ANKRD36B, RP11-386I23.1, ZNF713, C2orf69, FBXO48,
AC016549.1, CRX, EFCAB6, RP11-570L14.1, CNGA1, RP11-123C21.2, C12orf42, TMEM266, OR13A1, CCNDBP1, C3orf49, TRMT9B, RRP15, MRLN, KRT17P7, CCDC197, CCDC122, THAP12P9, AP002962.1, ATP6AP1L, MTERF4, CCDC125, PKD2L2, EMBP1, PAG1,
SLFN12L, PKD1L2, AC110926.4, TRIM52, OFD1P17, ZBTB8B, FOXD2, CDNF, RP11-460G11.2, ANKK1, TGFBR1, TVP23A, C2orf92, CYB5R5, RP11-296P7.4, RP11-15G8.1, CFAP69, MAP3K13, ZSCAN22, AGBL4, MRPL19, MCF2L2, RP11-747H7.1, CA5A, SCAI,
ASS1P5, DUXAP1, VWC2, TMEM182, TMEM192, PRDM7, PCDHA4, CCDC66, GCNT2P1, RP11-1148O4.1, KSR2, CICP19, SESTD1, NPFFR1, MMP20, ITSN2, OLA1P3, WTIP, AP4S1, CEP78, CDC42EP3P1, TCEANC2, ENPP7P7, PIAS1, ZNF519,
C1orf167, CCDC169, TOGARAM2, PIWIL2, TMEM91, SULT1C5P, RP11-420J11.1, ATP1A4, CTC-539A10.7, CKBP1, ALG11, MAN1A2P1, PARP16, PPP1R8P1, EFCAB12, KIF6, AP006285.1, AP006285.2, SLITRK2, RP4-738P11.4, AMY2B, ADAM22, WNT9B, AC073135.8, CICP6,
DENND5B, CCDC144CP, ZNF827, FRG1HP, KCNG4, ANKRD20A5P, LGI1, MPLKIP, TBXA2R, AL645728.1, GPATCH2, GPR75-ASB3, BMS1P17, ZNF99, ADCK1, USE1, TBC1D19, CDPF1, MS4A1, SMARCA2, DNAAF6, ZNF891, RP11-10O17.1, LDHAL6CP, ADAM5,
TMEM236, TMCC3, EFCAB5, TRIM38, ZNF90, GSTO2, MBD5, COX4I1P1, TUBB8P1, CTC-281F24.3, FAM197Y7, RBM17P2, CTD-3233P19.8, C17orf75, DCDC1, BCAS4, RP11-480I12.9, ZNF626, MARK2P8, ATP10D, DELEC1, PDCD6IPP1, ZNF184, CFAP97D1, AWAT1
